Organism: Drosophila melanogaster
Source: FlyBase gene groups

Members (2):
- CG10802 (uncharacterized protein)
- CG8097 (uncharacterized protein)

Gene group: Aminoacyl-trna synthetase-like (AARSL)
Identifier: FBgg0000977
Parent terms: subgroup of Carbon-oxygen ligases (COLIG)
